Organism: Homo sapiens
Source: miEAA, miRPathDB GO Cellular component mature

microRNAs (21):
hsa-let-7c-3p, hsa-miR-101-3p, hsa-miR-144-3p, hsa-miR-149-5p, hsa-miR-16-5p, hsa-miR-186-5p, hsa-miR-18a-5p, hsa-miR-191-5p, hsa-miR-193b-3p, hsa-miR-19a-3p, hsa-miR-200c-3p, hsa-miR-34a-5p, hsa-miR-4536-5p, hsa-miR-486-3p, hsa-miR-505-5p, hsa-miR-520d-5p, hsa-miR-524-5p, hsa-miR-5689, hsa-miR-615-3p, hsa-miR-6760-3p, hsa-miR-8076

microRNA set: nuclear periphery
